hsa-miR-3168
Homo sapiens, Harmonizome dataset TargetScan Predicted Conserved microRNA Targets

Link: http://www.targetscan.org/cgi-bin/targetscan/vert_70/targetscan.cgi?mirg=hsa-miR-3168
Set type: microRNA
Association: target gene-microRNA associations predicted using conserved miRNA seed sequences
Measurement: association by computational motif search

Genes (221):
KLHL42 NTN1 MIER3 ZDHHC21 LZTFL1 SPMIP4 DLGAP1 LYZ ACVR2B YBX1 CROT MAPK8 TXLNG TMEM106B CIT MIA3 TAGLN3 CYB5B CTDSPL2 PHIP BICRA HYCC2 TRA2B ANKRD28 ULK2
PAPOLA PLEKHA1 FAM117B SLC9A4 IL10 ZNF362 GPR37L1 LUC7L2 SLIT3 TRIP11 MYO5C HOXC8 YIPF5 USP13 RCN2 ARHGEF18 ATXN1L STK17A XRN1 HNMT MYCBP INSM1 VASH2 PAPOLB BMP3
LGI2 KAT6A VPS37B APPL1 REPIN1 PAFAH1B2 TENT5C TSPAN2 CELF1 PRDM16 ZNF777 DOCK1 SH2D2A TGFA DCLRE1C SLC16A1 SLC38A1 CCDC14 EFNB1 BACH2 TNKS2 TTC28 SEPTIN11 GRK5 NCAPG
SREK1IP1 ALAD FOXN3 HS6ST3 BORCS7 ZNF644 GALNT1 RAB11A MGA ZNF2 KIAA0513 RAB2A CLDN22 DDIT4 MEX3D TOP2A ZBTB38 SLC39A9 NMT2 NETO1 UBAP1 UBE2E3 RPS6KA3 TNPO2 RCHY1
CNPPD1 CTCF FZD4 ZKSCAN2 ASF1A ZMYM2 ADAMTS4 GPBP1 MARCKS ITPR3 CSRNP1 MTOR MYCN PRKD3 NTNG2 ECPAS SUPT16H IMPA2 NEUROG1 INTS14 APOO NKD1 YME1L1 KDM2B CD40LG
DNAJC6 TOX2 PRRX1 HMGCS1 ADAMTSL4 FOXL2 FDXACB1 POFUT3 UNC5C BCAR1 GRK3 ZNF770 ENO1 NTM CSRNP3 KIAA1217 STAM LONRF2 TOLLIP ARHGAP39 ATP2A2 CDK5R2 CCDC85C ZFYVE1 ATG14
RASSF10 UBE2QL1 CGNL1 ATAD2B KDM6B TC2N BANP ATP10B STAG2 P3H4 FAM135B PTPRD TXN2 TMSB4X TMSB4XP8 ARID1A SYT14 KCND1 CDK14 GK UBE2R2 SBF1 TSHZ2 USP8 OLIG1
USP7 KIF3B NMNAT2 GDF6 CDIN1 SKI CHMP1B RIC8B BTRC HIF3A LYRM2 LRATD2 KCNH1 ARID2 KMT2C KBTBD6 PTPN14 GPR88 CUX1 PLCL1 MBNL1 MMP16 CDON ZC3H12C IGF1R
QSER1 EPS15 EDEM3 CDK6 NCOA3 CLYBL AK4 UNC5D RORA PRRG4 ZNF805 NEXMIF RETREG2 GATAD2B SHANK2 HNRNPU SRGAP1 TP53INP2 RBM8A SOX12 BAZ2A
